Organism: Homo sapiens
Source: Rat Genome Database disease ontology annotations
Evidence codes: EXP inferred from experiment; IAGP association of genotype and phenotype

Genes annotated directly (1):
- ZIC3 (Zic family zinc finger 3): EXP from CTD; IAGP from ClinVar; IAGP from OMIM; 7 more

Disease: visceral heterotaxy 1
A visceral heterotaxy that is characterized by randomization of the placement of visceral organs, including the heart, lungs, liver, spleen, and stomach and that has material basis in mutation in the ZIC3 gene on chromosome Xq26.
Identifier: DOID:0051016
Synonyms: congenital heart defects, multiple types, 1, X-Linked; dextrocardia with other cardiac malformations; Heterotaxy, Visceral, 1, X-Linked; Heterotaxy, Visceral, X-Linked; HTX1; laterality, X-linked
Parent terms: is a visceral heterotaxy; is a X-linked recessive disease; is a Congenital Heart Defects, X-Linked; is a Congenital Heart Defects, Multiple Types; is a dextrocardia
